GO term: DBIRD complex
Species: Danio rerio
Database: Gene Ontology annotations
Description: A protein complex that associates with mRNP particles and RNA polymerase II and is proposed to integrate transcript elongation with the regulation of alternative splicing. In humans it is composed of the proteins KIAA1967/DBC1 and ZNF326/ZIRD.
Identifier: GO:0044609
Parent terms: is a intracellular protein-containing complex
Aspect: cellular component
Evidence codes: IBA biological aspect of ancestor; ISS sequence or structural similarity

Genes annotated directly (1):
- znf326 (zinc finger protein 326): part of, ISS; IBA
